Factor: Cdc73 (cell division cycle 73, Paf1/RNA polymerase II complex component)
Species: Mus musculus
Database: ChIP-Atlas target genes
Method: ChIP-seq peaks within 1 kb of the transcription start site, averaged over public experiments; at most 1,000 genes are listed

Genes ranked by mean peak score (1000):
Nipsnap2, Plcd3, Acbd4, Adprs, Atp5mc2, Rapgef1, Asmt, Top1mt, Gins4, Oasl1, Vps36, Pkn3, Rbm17, Ctnna3, Sh3glb1, Nudt15, Ndufs7, Ilf2, Knl1, Smarcc2, Comtd1, Synm, Mettl26, Polg, Psmb3,
Trim41, Wbp4, Elf1, Rsad1, Exd1, Chp1, Irak2, Sacm1l, Fmc1, Lsm11, Prmt5, Gm13290, Gm13289, Gm13285, Proser1, Nhlrc3, Dnajc11, Agbl5, Tox4, Rab2b, Ccdc110, Gm13288, Vps18, Tmem270, Wrap53,
Trp53, Fbxo7, Piezo1, Lingo1, B4gat1, Dhx8, Tafa5, Zfp398, Zcwpw2, Azi2, Apba1, Cfap418, Man2b2, Mynn, Dhrs13, Exosc8, Alg5, Gm13287, Gm13272, Nsfl1c, Fbxo31, Bptf, Tia1, Aanat, Gm13275,
Cilk1, Sh3gl1, Ccdc107, Pafah2, Rab11a, Cirbp, Lta4h, Col1a1, Adrm1, Esco1, Ifnz, Gm13279, Gm13278, Rps29, Scnn1g, Gorasp2, Kdm3b, Gm13276, Cpsf1, Slc48a1, Get1, Btn1a1, Med4, Ltbp2, Ntn5,
Cacnb3, Vps13d, Atg101, Kifc5b, Kcnh1, Meak7, Clpb, Plekho2, Cfap299, Wdr70, Letmd1, Nfe2l2, Eef2k, Rplp0, Pfkfb3, Myrf, Meaf6, Rrp1, Acp6, Mterf1a, Dennd6b, Lasp1, Fitm2, Trim65, Ddx47,
Ciao3, Haspin, Cyp46a1, Fanci, Erbb3, Snrpd1, Ptpru, Plekhg2, Chd9, Lrrc59, Ndufa6, Hjurp, A730008H23Rik, Mterf1b, Xtbd1, Rnase4, Ang, Aloxe3, Nae1, Ca7, Faap20, Epb41l4a, Sh3bp5, Bambi, Slc9a1,
H4f16, Ccdc71l, Miso1, Pcbp2, Mien1, Bms1, Zfp638, Pex7, Mrps33, Gm13277, Tprkb, Nat8f1, Ermp1, Gucy2g, Adsl, Mtres1, H3c15, H3c14, H2ac19, H2ac18, Tmem106c, Fam178b, Ago1, Hexim2, Fam3c,
Wdr41, Gm13283, Polr3e, Parp2, Aaas, Adck5, Rint1, Ankrd46, Specc1, Hlcs, Pds5b, Atad2b, Mrpl34, Dgkz, Abhd8, Srp9, Tesk1, Gemin4, Dbil5, Nus1, Dtwd2, Trrap, Mrps2, Ccdc88c, Asb6,
Ppif, Mtnr1a, BC107364, Chd1l, Api5, Crls1, Ndufaf4, Kdelr1, Ints7, Dtl, Sspn, Trappc5, Rhot1, Ap5s1, Uqcrc1, Med23, Ing5, Abhd18, Ankrd39, Rnf216, Ext2, Gaa, Tbc1d9b, Got2, Rpp14,
Htd2, Extl3, Trabd2b, Dagla, Dusp1, H4c8, Gbp3, Itpk1, Nog, Mafa, Abca3, Abca17, Polg2, Tnfaip3, Ndufs2, Katnbl1, Rfx2, Pde2a, Dhx30, Nceh1, Lrrc24, Endov, C030006K11Rik, Ap4e1, Mtmr6,
Kifc1, Jrk, Mlst8, Med16, Ccdc124, Arl8b, Rps3a1, Carm1, Epb41l4b, Pip5k1c, Nob1, Rnf14, Kifc2, Bcl6b, Usf2, Slc36a1, Kdm1a, Egr2, Ube3d, Rabggta, Wdr18, Timm22, B3glct, Phax, Aldh7a1,
Hook2, Hdac10, Zfp786, Bbs10, Gm13286, B3gnt9, Cep164, Tsfm, Tpm1, Chd8, 2610524H06Rik, Rac3, Stag1, Tamm41, B4galnt1, Wdr37, Tsen54, Caskin2, Atp5mj, Rimbp3, Stard10, Dip2b, Matn2, Igsf11, Tfeb,
R3hcc1, Pink1, Ocel1, Cenps, Snx19, Kif1b, Bmp1, Man2a2, Ppp2cb, Mrps16, Stat6, Mertk, Cnnm2, Cep120, Alcam, Slc39a13, Lyzl6, Cdiptos, Cdipt, Them6, Nop14, Grk4, Ets2, Gtf2h2, Smarcd1,
Ddx20, Mlf2, Nbn, Cdk9, Pfdn4, Ttc5, Nfkbil1, Atp6v1g2, Amz2, Psmd6, Secisbp2, Tmem158, Sh3rf3, Rab12, Fcho2, Cercam, Hif1an, Zfp341, Utp3, Dync1li2, Mfsd8, Ago2, Fem1a, Fam133b, Def8,
Ankrd2, Tmem201, Snx18, Sdf4, B3galt6, Tmem170, Csk, Scaf8, Lyrm9, Sco2, Plin3, Entpd6, Vta1, Tctn3, Entpd1, Rtn4, Rbm4b, Cstdc2, H2bc6, Tcf7l1, Mthfd1l, Gpr135, Arhgap39, Rpl5, Polr2c,
Cdc14b, Prcp, Ppard, Ddias, Atp6v0d1, Polr2j, Plekhb1, Fdxacb1, Cfap68, Kctd15, Trappc3, Dnm1, Lmbrd1, Matcap2, Rab27a, H1f4, Noc3l, Colgalt1, Tedc1, Rerg, Ndufc1, Apbb2, Wif1, Syt17, Sema3d,
Reps1, Epc1, Fbxo42, Cdk20, Ppp6r3, Coro2a, Dennd10, Plec, Diaph1, Nol11, Ddx46, Suds3, Med11, Fam220a, Bcl2l1, Uchl3, Lmtk2, Ephb1, Ube2q1, Ark2n, Gse1, Fxn, Rnf139, Mical3, Fis1,
Tnfaip8l2, Exosc6, Slc43a2, Cdh23, Snai1, Utp25, Sp2, Hrob, Wdfy2, Spart, Saal1, Abcb8, Vegfa, Lpcat4, Dpp8, Gprc5b, Slc2a4, Pigc, 4930558K02Rik, Ube2l6, Tas1r1, Nol9, Mgat5b, H13, Parl,
Trim46, Krtcap2, Ptpre, Neurog2, Copg1, Grk5, Crbn, Steap1, Cpne8, Ciz1, Cacybp, Poldip3, Cebpa, H1f2, Slc33a2, Fmnl3, Cbl, Pabpc4, Gfm1, Foxs1, Pdrg1, Ift38, Ccbe1, 1700037C18Rik, Ppm1f,
Ddx18, Trpc4ap, Ints1, H3c6, Becn1, Snapin, Ccin, Arl2, Srd5a3, Pts, Hs1bp3, Rnf150, H3c7, Nkiras2, Erlin2, Uckl1, Flt3l, LOC114841036, Fkbp2, Dapk3, Ints14, Cul5, C1qbp, Scap, Coxfa4l3,
Ddo, Spata20, Hoxc10, Ptpn2, Pop7, Map4k5, Atl1, Nop10, Mettl21a, Lrig2, Cog2, Tlcd1, H4c11, Mrpl39, Hmgcs2, Chct1, Ptma, H3c13, H2bc18, Zfp113, Thumpd2, Adra2b, Ephb3, Dtx4, Slc25a45,
Kptn, Prickle1, Mro, Ift46, Nectin1, Abca2, Senp3, Nck1, Mia2, Dand5, Cutc, Cox15, B9d1, Traf6, Ahcyl1, Hsd3b7, Tirap, Timm21, Fbxo15, Nr2c1, Mars1, Rad51d, Foxd2, Rev1, Sf3a3,
Prpf18, Islr2, Glipr2, Enc1, Flnb, Tcf7l2, Tcerg1, Mapk14, Coil, Retreg2, Col23a1, Cnppd1, Tor1aip2, Tor1aip1, Scai, Cox14, Zbtb45, Zc3h10, Kifap3, Cyp1b1, 2010003K11Rik, Lgr6, Tmem44, Tab1, Cyhr1,
Fuca1, Slc30a1, Depdc1b, Mis18bp1, Klf7, Casp2, Nat10, Kif26a, C1ql4, Usp2, Snrpe, Elapor1, Atp5me, Cfap276, Tbc1d4, Aars2, Rtca, Ndufb7, Eif3g, Decr2, Marcksl1, Trib2, Mxi1, Adcy7, P3h4,
Mycl, Gosr1, Slc35b1, Prkag1, Dctn1, Polr2h, Clcn2, Smim12, Col27a1, Vav2, Pdgfra, Dop1a, P4ha1, Clcn4, Cd276, Mtdh, Hmg20b, Dph7, Stxbp3, H2bc9, Dennd4b, C1rl, Rasgrp2, M6pr, Tmem14a,
Ythdf2, Kctd18, Elf4, Dlk2, Ovca2, Inpp5e, Myo1h, Gnpda1, Slc1a4, Tonsl, Med20, Gm20517, Bysl, Agfg1, Pstk, Megf8, Gas1, Zfp90, Otos, T2, Radil, Eif3f, Ap5b1, Zc3h7a, Tex22,
Mmaa, Tmem191, Npff, Hoga1, Rae1, Wwox, Paip2, Celf5, Nedd4l, Shcbp1, Ppdpf, B3gat2, Tyw3, Stag2, Marf1, Cryz, Pop5, Wdr36, Nol7, Tex261, Rubcnl, Ndufv1, Astl, Zzz3, Rnf214,
Pcsk7, Ggct, Ccdc102a, Tmcc2, Gm9222, Aldh18a1, Nle1, Asf1b, Trib3, Tmed4, Cdk5rap3, Ccny, Adra1b, Ocstamp, H3c2, Aurkaip1, Ncbp3, Faf2, Igfbp7, Pxylp1, Nfkb2, Slc6a4, Ghr, Inka1, Bola3,
Slx1b, Rasd1, Bola2, Dhcr7, Timeless, Rwdd3, Ppa2, Pnisr, Mapt, Nhlrc1, Ticrr, Mettl25, Lgi4, Ccdc59, Tdrd7, Pdzd9, Muc1, Rcc1, Lmln, Syngr1, Nudt17, Rps20, Farp1, Mthfd2, Idnk,
H2bc24, H2bc23, H2ac24, H2ac23, Pmm1, Zfp280b, Tmem260, Nudt5, Eeig2, Cfap97d1, Cdc123, Sf3b2, Cr1l, Ddx41, Fam171a2, Rpl41, H4c3, Dnajc22, Ccdc126, Rhof, Slc3a2, Prdx1, Afmid, Nyap1, Fgf15,
Gnptab, Dusp12, Nemp1, Gli1, Adprhl1, Klhdc8b, H1f3, Cep135, Ccdc71, Rps17, Ints15, Dop1b, H2ax, Fam241b, Sgpl1, Ndufaf3, H2bc21, H2ac21, H2ac20, D030056L22Rik, Adamts17, Rbm45, Nabp2, Wdr38, Dnmbp,
Prmt3, Cdc42bpg, Nppc, Ndufab1, H2bc4, H2ac6, Rmi1, Mrm1, Idh1, Hnrnpk, Hbq1a, Dact3, H2bc15, H2ac15, Npc1, Echdc1, Siral2, Serpinb9, Apol8, Alkbh7, Hbq1b, Upf3a, Pold1, E2f5, Mnd1,
Hoxb5, Rgcc, Pigo, Phrf1, Bhlhe40, Vcpip1, Psmd1, Nudt1, Mrm2, Cdh24, Smim8, Gng8, Nsmce4a, Sorcs2, Mtf1, Mapk1ip1l, Ehd2, Apob, Trpm3, Denr, Rdh14, Gtf3c6, Dpep2, Zdhhc6, Vti1a,
Rubcn, Fyttd1, Trex1, Tram1, Nmur1, Cd55, Pear1, Dusp23, Sema6b, Fra10ac1, Cdc42ep2, Arpc3, Tpgs1, Sh3pxd2a, Pex3, Map4, Fchsd2, Ap1ar, Adat2, Gdf5, Ccar1, Rhob, H6pd, Garem1, Fbxw9,
Polr3a, Mthfd2l, Cux2, Abt1, Stx16, H4c1, Pepf, Pcp4, Dffb, Cep104, Ccdc38, Amdhd1, H4c14, Stk11, Mrpl17, Lpin3, Cemip, Unc5b, Slc25a5, Inhba, Slc35b2, Usp44, Cdc20b, Atp7a, Rpp21,
Slc29a1, Parp11, Ddx24, Nat8f4, Ltbp4, Ppm1j, Mrpl21, Mcph1, Ighmbp2, Gpx1, Misp3, Mbd1, H4c17, Fxr2, Cbfa2t3, Phospho2, Cfap210, Uggt2, Ttll6, Thbs3, Tent5b, Asl, Zfp64, Rrbp1, Hsd17b6,
Nme1, Mmgt2, Lrrk1, Lrrc75a, Rnf43, Zdhhc18, Rpl26, Rhoq, Slc68a2, Cdr2, Tinf2, Rbpjl, Ptprv, Ptpn7, Pim1, Macroh2a2, Dusp13, Dtd1, Coq2, Cav1, Spns1, Snapc5, H3c3, H2bc13, H2ac13,
Foxo6, Drd1, Thap11, Scgb1c1, Tpr, Odr4, Ctxn1, Snx11, H2bc14, Asb16, Ttc21b, Tstd3, Pdk2, Ndufa12, Msantd1, Vps35l, Sdad1, Iscu, Bdh2, Fam177a2, Fam177a, Pigz, Pex10, Yipf6, Dock5,
Cox19, Rpl36, Trpv2, Tmem208, Fbxl9, Ccdc88a, Bend3, Traf5, Rilp, Zfp146, Eif2s1, Atp6v1d, Ap1m1, Rab5if, Ndufb10, Atxn7l1, Lhfpl7, Nit2, Kansl1, Fam234a, Dcaf10, B4galt6, Adnp, Zc3h14, N4bp2l2,
Mettl25b, Isg20l2, Gtpbp4, Gm6569, Dst, Slco3a1, Unc45a, Syt8, Pemt, Gh, Ehd3, Catsperq, Syt7, H4c9, Cox18, Rnasel, Pxdc1, Pip5kl1, Ndufv2, Nadk, Fbxo30, Rusc1, Dgat1, Zbtb34, Med13
